Set: LINC02077
Species: Homo sapiens
Database: Enrichr library lncHUB lncRNA Co-Expression
Set type: genes whose expression correlates most with the named gene across public RNA-seq samples
Resource: https://amp.pharm.mssm.edu/lnchub/

Genes (100):
ABCC12, ABRAXAS2, AGR3, AKAP5, AR, ATRNL1, AUTS2, BMI1, C1orf21, CACUL1, CCDC160, CCDC87, CCNG2, CCNO, CDC20B, CFAP210, CLDN25, CNIH4, CNTNAP2, COG5, COMMD3, COMMD3-BMI1, CPA6, CRAT, CSNK1A1,
CTPS2, DAAM1, DDI2, DEFB115, DEGS1, DNAJC1, DYDC1, ECPAS, EFCAB11, EPPIN, ERBB3, FAM120AOS, FOXA1, GALNT6, GFRA1, GGCT, GGPS1, GLYATL3, GRPR, HCRTR2, HOXC10, HOXC11, HTT, HYLS1, INIP,
IRX5, JPT2, LCA5L, MAGED2, MCIDAS, MNAT1, NCBP2L, NUDT10, NVL, OAT, PAQR4, PIK3R3, PLEKHF2, PLEKHS1, POLN, PPP2CA, PSMA3, PTGES3, RAB30, RASEF, RBBP7, REPS2, ROBO2, S100G, SAMD15,
SAYSD1, SEC24D, SFXN2, SH3BGRL, SIX1, SLC38A1, SPA17, SRARP, SREBF1, STMND1, SYAP1, SYT9, TBC1D9, TC2N, TMEM150C, TMEM25, TMEM254, TNN, TPD52, TRIM3, TRPS1, TSPAN15, TTC12, VAV3, WFDC6
